GO term: Cul5-RING ubiquitin ligase complex
Species: Caenorhabditis elegans
Database: Gene Ontology annotations
Description: A ubiquitin ligase complex in which a cullin from the Cul5 subfamily and a RING domain protein form the catalytic core; substrate specificity is conferred by an elongin-BC adaptor and a SOCS/BC box protein.
Identifier: GO:0031466
Synonyms: CDL5 complex; CRL5 complex; cullin-RING ligase 5
Parent terms: is a cullin-RING ubiquitin ligase complex
Aspect: cellular component
Evidence codes: IBA biological aspect of ancestor; IEA electronic annotation

Genes annotated directly (3):
- elb-1 (Ubiquitin-like domain-containing protein): part of, IBA
- cul-5 (Cullin-5): part of, IBA
- rbx-2 (RING-box protein 2): part of, IBA; IEA
